Organism: Homo sapiens
Source: Rat Genome Database disease ontology annotations
Evidence codes: EXP inferred from experiment

Genes annotated directly (1):
- IFNA2 (interferon alpha 2): EXP from CTD PMID:15982392

Disease: Epithelioid Hemangioendothelioma
A tumor of medium-to-large veins, composed of plump-to-spindled endothelial cells that bulge into vascular spaces in a tombstone-like fashion. These tumors are thought to have 'borderline' aggression, where one-third develop local recurrences, but only rarely metastasize. It is unclear whether the epithelioid hemangioendothelioma is truly neoplastic or an exuberant tissue reaction, nor is it clear if this is equivalent to Kimura's disease (see ANGIOLYMPHOID HYPERPLASIA WITH EOSINOPHILIA). (Segen, Dictionary of Modern Medicine, 1992)
Identifier: DOID:9000269
Synonyms: Epithelioid Hemangioendotheliomas
Parent terms: is a Hemangioendothelioma
